Organism: Homo sapiens
Source: Human Phenotype Ontology gene annotations

Genes with this phenotype in their diseases (2):
- FGFR3 (fibroblast growth factor receptor 3): thanatophoric dysplasia type 1 (OMIM:187600, 1/1)
- USP9X (ubiquitin specific peptidase 9 X-linked): X-linked female restricted facial dysmorphism-short stature-choanal atresia-intellectual disability (ORPHA:480880, occasional)

Phenotype: 1-minute APGAR score of 1
Identifier: HP:0030928
Parent terms: is a Low 1-minute APGAR score
